# abnormal development of eye

Organism: Xenopus laevis
Source: Xenbase phenotype annotations

An abnormal development of the eye.

Genes whose perturbation gives this phenotype (18):
- aldh1a2.L (aldehyde dehydrogenase 1 family member A2 L homeolog): morpholino injection|mRNA injection PMID:35372345
- aldh1a2.S (aldehyde dehydrogenase 1 family member A2 S homeolog): morpholino injection|mRNA injection PMID:35372345
- aldh1a3.L (aldehyde dehydrogenase 1 family member A3 L homeolog): morpholino injection|mRNA injection PMID:35372345
- aldh1a3.S (aldehyde dehydrogenase 1 family member A3 S homeolog): morpholino injection|mRNA injection PMID:35372345
- cd63.L (CD63 molecule L homeolog): morpholino injection PMID:33274331
- cyp26a1.L (cytochrome P450 family 26 subfamily A member 1 L homeolog): morpholino injection|mRNA injection PMID:35372345
- dsp.L (desmoplakin L homeolog): morpholino injection PMID:30935896
- dsp.S (desmoplakin S homeolog): morpholino injection PMID:30935896
- epha4.L (EPH receptor A4 L homeolog): morpholino injection PMID:27993984
- epha4.S (EPH receptor A4 S homeolog): morpholino injection PMID:27993984
- htt.L (huntingtin L homeolog): morpholino injection PMID:26192473
- htt.S (huntingtin S homeolog): morpholino injection PMID:26192473
- nf2.L (NF2, moesin-ezrin-radixin like (MERLIN) tumor suppressor L homeolog): morpholino injection PMID:26344136
- nf2.S (NF2, moesin-ezrin-radixin like (MERLIN) tumor suppressor S homeolog): morpholino injection PMID:26344136
- rbm38.L (RNA binding motif protein 38 L homeolog): mRNA injection PMID:22261149
- rbm38.S (RNA binding motif protein 38 S homeolog): mRNA injection PMID:22261149
- sipa1l3.L (signal induced proliferation associated 1 like 3 L homeolog): morpholino injection PMID:27993984
- sipa1l3.S (signal induced proliferation associated 1 like 3 S homeolog): morpholino injection PMID:27993984

Identifier: XPO:0131897
